somite development
Canis lupus familiaris, Gene Ontology annotations

The progression of a somite from its initial formation to the mature structure. Somites are mesodermal clusters that are arranged segmentally along the anterior posterior axis of an embryo.

Identifier: GO:0061053
Parent terms: is a epithelium development; part of embryo development
Child terms with annotated genes: somitogenesis (11); myotome development (1); sclerotome development (2)
Aspect: biological process
Evidence codes: IBA biological aspect of ancestor; IEA electronic annotation

Genes annotated directly (1):
- MEOX2 (mesenchyme homeobox 2): involved in, IBA; IEA

Genes annotated directly: involved in, IEA (4):
IHH, MEOX1, FRZB, SMO

Further genes annotated to more specific terms (14):
COBL, CRB2, FOXB1, FOXC2, MESP1, MESP2, NKX3-1, PAX1, SEMA3C, SFRP2, SIX4, TAF10, TBX18, TBXT
